Plasmacytoid dendritic cell(pDC), Kidney, Renal Cell Carcinoma
Mus musculus, CellMarker 2.0

Cell Ontology: CL:0000784
Papers: Progressive immune dysfunction with advancing disease stage in renal cell carcinoma. Cancer cell 2021 (PMID 33711273)
Tissue: Kidney
Condition: Renal Cell Carcinoma

Marker genes (1):
- CLEC4C: experiment (PMID 33711273)
